Transcription factor: NR3C1 (nuclear receptor subfamily 3 group C member 1) (part 10 of 10)
Species: Homo sapiens
Database: UniBind robust binding sites
Method: ChIP-seq peaks with a well-placed motif match, within 1000 bases of a transcription start site; from most of the collection's experiments

Genes with a site, most supported first, continued:
LOC124900556, ENSG00000276763, RETNLB, MORC1, LINC00488, AC063923.2, RNU6-1236P, ENSG00000244561, CD96, NECTIN2P1, TAGLN3, RFKP2, C3orf52, SLC9C1, CD200R1L, CD200R1, CFAP44, ZDHHC23, AC128687.2, H2BP3, ZBTB20-AS1, LOC124909412, ENSG00000241397, LINC03051, ENSG00000243276,
B4GALT4, ARHGAP31-AS1, CD80, CFAP91, ENSG00000285585, PARLP1, RFKP3, ENSG00000240774, NDUFB4, STXBP5L, AC072026.2, HCLS1, CSTA, ENSG00000275348, PARP15, HSPBAP1, SLC49A4, KALRN, MIR6083, ENSG00000280042, HEG1, ZXDC, ENSG00000243016, PODXL2, ENSG00000285600,
ABTB1, LOC124900558, RN7SL698P, GP9, RAB43, AC108673.2, PLXND1, AC083906.3, TRH, ALG1L2, LINC02014, COL6A5, PIK3R4, ENSG00000250129, MRPL3, LOC105374114, BCL2L12P1, UBA5, ACAD11, TMEM108, AC079942.1, BFSP2-AS1, ENSG00000214301, ENSG00000214288, STAG1,
STAG1-DT, SLC35G2, NCK1, NCK1-DT, IL20RB, CLDN18, MRAS, ESYT3, CEP70, RBP1, AC016933.1, CLSTN2, SPSB4, AC022215.2, ENSG00000249986, LRRC78P, RNF7, ENSG00000285558, ENSG00000239641, PCOLCE2, PAQR9, CHST2, ENSG00000289986, LNCSRLR, PLSCR5-AS1,
ENSG00000289451, LINC02032, AC092958.4, ENSG00000241993, MED28P2, AC093001.2, AC108751.4, ENSG00000240246, ENSG00000242791, LINC01998, AC117386.2, ENSG00000289086, TSC22D2, P2RY14, P2RY13, IGSF10, MRPL42P6, P2RY1, ENSG00000290079, AC078788.2, ENSG00000238755, ENSG00000242151, ENSG00000240666, ENSG00000243518, AC104472.1,
GMPS, KCNAB1-AS2, MLF1, MLF1-DT, AC080013.3, SCHIP1, C3orf80, RPL35AP10, TRIM59, TRIM59-IFT80, RNU7-136P, LINC01192, ZBBX, CYCSP56, ENSG00000241383, RNU6-637P, GPR160, CLDN11, ENSG00000285218, ENSG00000241416, TNFSF10, ENSG00000224611, ECT2, SPATA16, KCNMB3,
MTHFD2P7, NDUFB5, MRPL47, ENSG00000288698, PEX5L, CCDC39-AS1, CCDC39, ENSG00000241098, MCF2L2, CYP2AB1P, HTR3D, HTR3C, DVL3, THPO, CHRD, LINC01840, C3orf70, LIPH, ETV5, LINC02052, RNU6-1105P, GPS2P2, MCF2L2P1, ENSG00000289971, ST6GAL1,
RPL39L, ENSG00000280270, SST, BCL6-AS1, AC068295.1, TP63, TMEM207, FGF12-AS2, FGF12, PLAAT1, ENSG00000223986, LOC102724877, LINC02048, GP5, RNU6-1101P, ENSG00000288979, LOC124909475, ACAP2, ENSG00000224769, LOC107984010, AC124944.3, ENSG00000289747, UBXN7, RNF168, NAA50P2,
ENSG00000232065, PAK2, RNU4-89P, PIGZ, MELTF-AS1, MELTF, ENSG00000289828, BDH1, AC024560.4, AC024560.1, AC024560.5, FYTTD1, RNU6-858P, PDE6B, DGKQ, AC019103.1, MAEA, AC078852.1, ENSG00000249047, MXD4, ENSG00000251148, AL645924.1, ENSG00000290180, TNIP2, ENSG00000278778,
RPL7AP29, LRPAP1, ENSG00000284727, ENSG00000290888, LINC01396, MSX1, EVC, CRMP1, WFS1, TBC1D14, AC104825.1, AC105345.1, GPR78, MIR3138, ENSG00000250613, LINC02498, RAB28, NKX3-2, BST1, PFDN1P2, CD38, FGFBP1, ENSG00000286280, FAM184B, ENSG00000250039,
ENSG00000289849, ENSG00000248444, ANAPC4, ISYNA1P1, LOC124900179, ENSG00000251325, IGBP1P5, ENSG00000287389, AC068944.1, AC016687.2, SEC63P2, ARAP2, NWD2, ENSG00000248227, FAM114A1, MIR574, WDR19, ENSG00000249207, UBE2K, ENSG00000249019, ENSG00000180610, NSUN7, ENSG00000287182, LINC00682, TMEM33,
ENSG00000249771, DCAF4L1, ENSG00000249212, SHISA3, LOC124900848, KCTD8, CORIN, OCIAD1, OCIAD2, ENSG00000248532, ENSG00000269848, SGCB, USP46-DT, SNORA26, MIR4449, ERVMER34-1, RASL11B, LOC100506444, AC105384.1, AC110792.3, PDGFRA, AC111194.1, AC021220.2, EXOC1, EXOC1-AS1,
RNU6-197P, CHAER1, AC093857.1, LOC100131441, TECRL, EPHA5, EPHA5-AS1, CENPC, STAP1, ENSG00000227725, UGT2B17, FDCSP, ENAM-AS1, JCHAIN, SLC4A4, NPFFR2, ADAMTS3, CXCL3, MTHFD2L, AC093677.2, PARM1-AS1, AC025244.1, NAAA, SDAD1, AC034139.1,
ENSG00000233860, SOWAHB, LOC100421141, LOC100421142, AC112253.1, PRDM8-AS1, ENSG00000284516, TMEM150C, ENSG00000248113, ENSG00000270842, SCD5, LOC391674, AC114781.2, RMP24P1, RNU6-469P, WDFY3, WDFY3-AS2, AC108516.1, ENSG00000249262, SCPPPQ1, AC131944.1, HERC6, ENSG00000276003, GPRIN3, SNCA,
SNCA-AS1, ENSG00000279013, ENSG00000248817, ATOH1, ENSG00000249599, UNC5C, ENSG00000271474, ENSG00000201640, STPG2, TSPAN5, ENSG00000260641, ENSG00000227118, ENSG00000251437, ADH7, LAMTOR3, DNAJB14, EMCN, ENSG00000286124, BANK1, TACR3, AC096577.1, AC004053.1, ENSG00000252136, CYP2U1, ETNPPL,
EGF, ENSG00000248200, ELOVL6, ENSG00000288913, TUBB8P3, TIFA, UGT8, MIR577, NDST4, ENSG00000288921, ENSG00000249002, NDNF, BBS7, BBS7-DT, IL21-AS1, ENSG00000251526, AC097462.3, JADE1, PABPC4L, ENSG00000241411, SERF1AP1, LINC02172, AC098859.2, RNU6-1074P, MGARP,
RAB33B, ENSG00000286320, ENSG00000290022, TBC1D9, ENSG00000273472, AC097658.3, RPSAP36, SMAD1, SMAD1-AS1, MIR7849, ENSG00000248764, AC092435.1, NR3C2, AC104819.3, LINC02273, AC079340.3, TMEM154, ENSG00000231841, ENSG00000213406, AC106865.2, TLR2, FGA, ENSG00000250398, GLRB, GRIA2,
LINC02433, AC093817.2, ENSG00000279139, ENSG00000250488, SMIM31, ENSG00000221891, SPOCK3, RN7SKP188, ENSG00000229204, AC079768.4, LINC02275, ENSG00000249955, GALNT7, SAP30, HAND2, HAND2-AS1, LINC02269, LINC02268, HPGD, ENSG00000251584, WDR17, LOC124900182, RN7SKP136, ENSG00000177822, AC108142.1,
AC114798.1, ENSG00000287349, ENSG00000283355, LINC02363, IRF2-DT, AC099343.4, ENSG00000254233, MIR3945, MIR4455, AC093824.2, CFAP97, LTO1P1, CYP4V2, FLJ38576, RNU6-1055P, F11-AS1, AC107050.1, LOC105377603, TRIML1, LOC107986337, FRG1, FRG1-DT, AHRR, SLC9A3-OT1, TPPP,
ENSG00000289088, TERT, LPCAT1, MIR4277, ENSG00000250417, AC126768.3, IRX2, ENSG00000186493, ENSG00000249808, ENSG00000250716, LOC105374625, LINC02114, ADAMTS16-AS1, UBE2QL1, LINC01018, AC122710.1, CFAP90, MTRR, FASTKD3, LOC105374647, ENSG00000279264, ENSG00000279011, ENSG00000280016, CMBL, AC092336.1,
ENSG00000250106, CTNND2, OTULINL, ANKH, RNA5SP179, ENSG00000248337, RPL36AP21, LINC02899, ENSG00000230571, ENSG00000248426, ENSG00000250703, AC109472.1, ENSG00000250984, C5orf22, MIR4279, RXFP3, ENSG00000250767, ENSG00000290548, ENSG00000271874, AC025754.1, DNAJC21, AGXT2, KRT18P31, CPLANE1, EGFLAM-AS2,
OSMR, ENSG00000249740, KRT18P56, LOC105374736, TTC33, LOC124900202, TCP1P2, ENSG00000248668, ENSG00000240281, RIMOC1, ENSG00000248873, ENSG00000250860, AC008945.2, PRELID3BP5, AC008875.1, NNT, ENSG00000248092, AC104119.1, FGF10, FGF10-AS1, ITGA2, ITGA2-AS1, MOCS2, MOCS2-DT, ENSG00000285831,
FST, ENSG00000249069, AC112198.3, ESM1, CDC20B, CCNO, CCNO-DT, RPL17P22, ENSG00000251435, AC008391.1, SALL4P1, AC008786.1, RAB3C, PDE4D-AS1, ENSG00000276233, ZSWIM6, ENSG00000251682, RN7SKP157, KIF2A, ENSG00000288643, LRRC70, RNF180, RGS7BP, SGTB, CD180,
AC010280.3, AC093248.1, ENSG00000276309, CDK7, MCCC2, ENSG00000251108, TMEM171, BTF3, ENSG00000272525, ENSG00000255883, RNU7-196P, LINC01331, ENSG00000250071, ENSG00000249157, GCNT4, ANKRD31, POC5, SV2C, ENSG00000248127, ENSG00000254893, F2R, ENSG00000225407, F2RL1, CRHBP, TBCA,
AC108482.1, ANKRD34B, RASGRF2, ENSG00000251450, EDIL3, EDIL3-DT, COX7C, RNU6-606P, AC114971.1, ARB2A, ARB2A-DT, ARSK, SKIC3, AC008840.1, ENSG00000251348, ENSG00000250362, AC008592.2, RNU6-524P, AC020900.1, ERAP1, ENSG00000251553, RGMB-AS1, SLCO4C1, NUDT12, LOC105379109,
RN7SL782P, FER, ENSG00000271849, LOC124900207, TMEM232, TSLP, CAMK4, NREP-AS1, YTHDC2, AC094104.1, AC008494.2, LVRN, FABP5P6, AC109464.1, ENSG00000213630, ENSG00000248799, ENSG00000251032, ENSG00000250329, FBN2, SLC27A6, MIR4633, ADAMTS19, ENSG00000249421, CHSY3, ENSG00000251680,
ENSG00000290020, CDC42SE2, ENSG00000279584, SLC22A5, MIR3936HG, IL4, CCNI2, SEPTIN8, GDF9, UQCRQ, FSTL4, C5orf15, AC109454.2, RNU6-757P, EPIST, NEUROG1, SLC25A48, ENSG00000213568, SPOCK1, HNRNPA0, MYOT, PKD2L2, GFRA3, KDM3B, SNORD63,
HSPA9, CTNNA1, CTNNA1-AS1, ENSG00000280987, SNHG4, AC135457.1, MZB1, DNAJC18, SMIM33, ENSG00000249689, CXXC5, CXXC5-AS1, AC008667.1, PSD2, ENSG00000250692, IGIP, ENSG00000254363, HBEGF, AC008438.2, PCDHB6, ENSG00000288095, AC005618.2, PCDHGA12, RN7SL68P, DIAPH1-AS1,
ENSG00000289478, RNF14, NDFIP1, ENSG00000289306, SPRY4, NR3C1, AC016598.1, LOC105378209, YIPF5, ENSG00000285605, PRELID2, JAKMIP2-AS1, ENSG00000250346, SPINK14, HTR4, PCYOX1L, ENSG00000253865, ENSG00000249669, ENSG00000230551, RN7SL868P, PPARGC1B, SLC26A2, PDGFRB, ARSI, TCOF1,
SYNPO-AS2, MYOZ3, ENSG00000250309, CCDC69, SLC36A3, SLC36A1, RN7SKP232, GLRA1, MIR3141, MRPL22, AC010476.2, MED7, ENSG00000251405, ADAM19, LSM11, AC025437.1, LOC124900203, ADRA1B, TTC1, CCNJL, ATP10B, AC011363.1, LINC02159, GABRA1, HMMR,
NUDCD2, RPS15P6, ENSG00000253512, TENM2, ENSG00000253660, ENSG00000253978, FBLL1, ENSG00000254192, MIR585, DOCK2, KRT18P41, LOC100128059, RANBP17, NPM1, UBTD2, MIR5003, ERGIC1, RPL26L1, RPL26L1-AS1, NKX2-5, MIR8056, NSG2, HRH2, THOC3, ENSG00000290935,
SIMC1, CDHR2, GPRIN1, TSPAN17, AC113391.2, NSD1, RGS14, LINC03224, ENSG00000271681, COL23A1, AACSP1, GRM6, ZNF354C, ENSG00000290043, CBY3, MAML1, MGAT4B, MAPK9, MAPK9-DT, CNOT6, SCGB3A1, FLT4, OR2AI1P, RPL13P10, FOXO1B,
AL359852.2, LINC01600, ENSG00000271361, ENSG00000288612, ENSG00000232654, ENSG00000219992, FAM50B, PRP4K, AL138831.1, ENSG00000260239, FARS2, LYRM4, NRN1, ENSG00000279368, ENSG00000219986, AL139095.5, BLOC1S5, BLOC1S5-TXNDC5, SLC35B3, MIR5689HG, ELOVL2, ELOVL2-AS1, AL139807.1, LOC124900221, AL022724.2,
LOC100130357, ENSG00000145979, ENSG00000289257, RPS4XP7, RANBP9, MCUR1, AL353152.2, JARID2, JARID2-AS1, MYLIP, RNU6-1114P, STMND1, LOC101928463, FAM8A1, ENSG00000286885, ENSG00000289097, KRT18P38, MBOAT1, ENSG00000227803, ENSG00000219453, DCDC2, KAAG1, KIAA0319, C6orf62, ENSG00000288851,
GMNN, RIPOR2, RNU6-987P, SCGN, ENSG00000290217, TRIM38, H1-1, H3C2, ENSG00000234816, H2BC3, ENSG00000216331, H4C8, ENSG00000289447, BTN3A2, BTN3A3, ZNF322, GUSBP2, H4C9, ENSG00000290032, ENSG00000290009, POM121L2, ZNF391, AL009179.3, H2BC13, H2AC13,
ENSG00000217862, H1-5, H3C11, OR2W6P, AL358933.1, ZSCAN16-AS1, ENSG00000226314, ENSG00000176933, ZSCAN31, ENSG00000289467, ENSG00000290051, ZSCAN12, RNU6-930P, TRIM27, OR2P1P, MAS1L, RPS17P1, LINC01015, ENSG00000270896, ENSG00000176998, HLA-V, PPP1R11, TRIM26BP, HLA-L, AL662873.1,
PRR3, ABCF1, ENSG00000290047, C6orf136, PPP1R18, FLOT1, ENSG00000272273, HCG27, AL662844.4, AL662844.3, ENSG00000228432, HLA-B, AL671883.3, HCP5, ENSG00000233902, ATP6V1G2, ATP6V1G2-DDX39B, LTB, LST1, PRRC2A, ENSG00000289375, SNORA38, ENSG00000291302, C6orf47, NEU1,
C2, ENSG00000286974, ATF6B, PBX2, GPSM3, TAP2, ENSG00000250264, ENSG00000230313, RNY4P10, DAXX, ENSG00000228285, GRM4, SMIM29, SMIM29-AS1, ATP6V1FP1, TAF11, ANKS1A, TCP11, ENSG00000217004, CLPSL1, CLPS, DPRXP2, ENSG00000237719, PNPLA1, ETV7,
ENSG00000224666, STK38, PI16, PIM1, RNF8, CCDC167, ZFAND3, ZFAND3-DT, SAYSD1, KCNK5, KCNK17, ENSG00000218986, KIF6, TDRG1, LINC00951, LRFN2, UNC5CL, TREML1, TRERF1, ATP6V0CP3, RPL7L1, PTCRA, RPL24P4, PPP2R5D, PPP2R5D-DT,
ENSG00000272170, TTBK1, ZNF318, DLK2, LRRC73, YIPF3, AL136131.2, AARS2, SPATS1, RNU6-754P, RCAN2-DT, CYP39A1, SLC25A27, ADGRF5, RNU7-65P, C6orf141, RHAG, LOC100505985, LOC128031835, ENSG00000219163, ELOVL5, HMGCLL1, ENSG00000219095, GAPDHP15, KHDRBS2,
ENSG00000218048, ENSG00000219653, LOC124900229, AL646090.1, RNU6-411P, AL035467.2, KRT19P1, KCNQ5, ENSG00000285844, ENSG00000220515, TMEM30A-DT, LOC124901509, ENSG00000238156, RNU1-34P, ENSG00000231762, HMGN3-AS1, ENSG00000235357, RPL35AP18, TTK, AL591135.2, ENSG00000181705, RNA5SP210, LAP3P1, DOP1A, RWDD2A,
SNAP91, ENSG00000287294, LINC02535, ENSG00000214460, ENSG00000215477, ENSG00000213204, CFAP206, ENSG00000234426, RNGTT, ENSG00000280277, ENSG00000289931, UBE2J1, MANEA, MANEA-DT, GPR63, ENSG00000283010, ENSG00000289501, TSTD3P, CCNC, ENSG00000287397, RNU6-897P, LIN28B, POPDC3, MTRES1, ARMC2,
RNY3P11, SMPD2, RPS19P5, GTF3C6, SLC60A2, SLC60A2-DT, LINC02527, CCN6, TUBE1, FAM229B, ENSG00000237234, Z99289.3, ENSG00000271498, LOC124901497, HDAC2, ENSG00000287933, CALHM6, ENSG00000244158, KPNA5, FAM162B, RFX6, NUS1, ENSG00000289372, SLC35F1, ENSG00000217330,
FAM184A, RNU6-194P, RNU2-8P, HEY2, HEY2-AS1, ENSG00000226149, RPL21P67, RNU4-18P, MOXD1, SNORA33, ENSG00000234567, AL450270.1, ENSG00000287413, MYB, PDE7B, AL360178.2, ENSG00000220660, MAP7-AS1, ENSG00000229922, ARFGEF3, LOC124900217, ENSG00000272446, ENSG00000288714, ENSG00000236822, VTA1,
NMBR, ENSG00000270655, TUBB8P2, ENSG00000229036, PLAGL1, LOC100131041, ENSG00000288836, STX11, AL024474.2, RNA5SP222, ENSG00000216811, TAB2, SUMO4, RAET1L, ENSG00000213091, AL450344.3, ENSG00000213087, DCPH1, RMND1, AL078582.1, VIP, OPRM1, RPS4XP8, SCAF8, AL031773.1,
MIR4466, ENSG00000233044, ZDHHC14, SERAC1, GTF2H5, AL360169.2, MIR3918, TAGAP, ENSG00000288845, ACAT2, SOD2-OT1, LPAL2, AL109933.5, ENSG00000292246, MAP3K4, MAP3K4-AS1, ENSG00000217557, AL450345.1, RNU6-730P, SFT2D1, LOC100289495, MPC1, ENSG00000261420, GPR31, AL606970.5,
AL606970.1, DACT2, SMOC2, FAM20C, ENSG00000248767, LOC442497, PDGFA-DT, PRKAR1B-AS2, CHLSN, ZFAND2A, ZFAND2A-DT, LOC105375303, ELFN1, CHST12, ENSG00000288792, CARD11-AS1, RADIL, OR10AH1P, SLC29A4, EIF2AK1, AC004895.1, USP42, RAC1, GRID2IP, AC073343.2,
COL28A1, CCNB2P1, AC004852.2, LOC124901860, AC004160.2, SSBL5P, ENSG00000224667, ENSG00000271253, RPL6P21, DGKB, MEOX2, SOSTDC1, LOC105375168, ENSG00000287799, TSPAN13, AGR3, AHR, ENSG00000283321, ENSG00000236318, MIR1302-6, RN7SKP266, TWIST1, AC003986.3, ENSG00000223838, LINC01162,
MIR1183, DNAH11, SNHG26, HYCC1, STK31, LOC107986777, PALS2, OSBPL3, AC005100.1, NFE2L3, LINC02981, ENSG00000213786, HOXA4, HOXA7, HOXA13, ENSG00000243766, ENSG00000276609, EVX1, EVX1-AS, ENSG00000286478, AC004549.1, LOC105375216, MIR550A1, MIR550B1, MINDY4,
PDE1C, LSM5, MIR550A2, MIR550B2, RN7SL505P, ENSG00000228015, DPY19L1, ENSG00000287249, DPY19L2P1, ENSG00000232736, SEPTIN7, SEPTIN7-DT, ENSG00000270889, LOC101928618, ELMO1-AS1, ENSG00000289366, TRGV5P, TRG-AS1, AC004837.2, SUGCT-AS1, LINC01448, C7orf25, PSMA2, MRPL32, ENSG00000256646,
AC005537.1, ENSG00000239556, POLR2J4, ENSG00000273432, ENSG00000290872, DBNL, ENSG00000288746, POLD2, CAMK2B, ENSG00000290107, RNU6-241P, SYSRN, IGFBP3, ENSG00000225507, C7orf57, DDX43P2, ZPBP, ENSG00000287521, COBL, AC005999.2, RNF138P2, RNU1-14P, LINC01446, LINC01445, LOC100130121,
ENSG00000230564, MRPS17, ENSG00000223559, LOC650226, VN1R28P, SAPCD2P2, LINC02848, AC092634.4, ZNF680, EEF1DP4, ZNF92, VKORC1L1, ENSG00000205596, ENSG00000279785, LINC00174, LINC03011, ENSG00000179342, ENSG00000289177, GTF2IRD1P1, TYW1, LOC105375341, LOC105375344, CT66, TYW1B, PMS2P7,
STAG3L3, FKBP6, TRIM50, FZD9, BAZ1B, TBL2, CLIP2, ENSG00000287815, GTF2IRD1, GTF2I-AS1, ENSG00000277072, ENSG00000289346, ENSG00000290833, GTF2IRD2B, ENSG00000275121, ENSG00000242073, POM121C, ENSG00000279996, ENSG00000219039, STYXL1, UPK3B, ENSG00000214243, ENSG00000225726, RSBN1L, APTR,
AC074024.1, MAGI2, RPL10P11, CD36, EIF4EP4, PCLO, SEMA3D, ENSG00000278236, RUNDC3B, STEAP4, ZNF804B, FAM237B, ANKIB1, KRIT1, ENSG00000285953, ENSG00000289027, FAM133B, AC000065.1, CALCR, MIR4652, ENSG00000278388, RNU6-1328P, PPP1R9A-AS1, PON3, ENSG00000290101,
MIR591, RNU6-532P, DLX6, NPTX2, ENSG00000288889, ENSG00000284840, SMURF1, MYH16, PTCD1, CPSF4, ZSCAN25, CYP3A51P, LAMTOR4, ENSG00000288976, TRAPPC14, GAL3ST4, PVRIG, STAG3L5P, ENSG00000184414, ENSG00000289886, PCOLCE-AS1, GNB2, GIGYF1, ACHE, MUC12-AS1,
SERPINE1, VGF, DGAT2L7P, RPSAP46, ZNHIT1, LNCPRESS1, ENSG00000232445, AC005096.1, MIR548O, ALKBH4, LRWD1, MIR5090, MIR4467, LRRC17, DNAJC2, LOC105375440, RNA5SP236, PRKAR2B, DUS4L, COG5, DUS4L-BCAP29, SLC26A4, ENSG00000233705, LOC124901861, ENSG00000223646,
ENSG00000225358, SAMTOR, ENSG00000279288, MDFIC, ENSG00000227532, ASZ1, CTTNBP2, LINC02476, TSPAN12, FEZF1, FEZF1-AS1, CADPS2, IQUB, ASB15-AS1, GPR37, LINC03012, ARF5, LRRC4, ENSG00000289434, GARIN1A, IMP3P2, ENSG00000241573, SMO, STRIP2, SMKR1,
UBE2H, ENSG00000244036, KLF14, ENSG00000229858, H4P1, MKLN1-AS, RPL31P36, PODXL, ENSG00000236281, LOC100506937, AKR1B10, MIR6509, ENSG00000271414, FAM180A, RNU6-223P, ENSG00000231923, ENSG00000233951, RPL17P27, KLRG2, TBXAS1, HIPK2, KDM7A, KDM7A-DT, RAB19, ENSG00000103200,
ENSG00000285904, ADCK2, MRPS33, TMEM178B, AGK, AGK-DT, TAS2R4, ENSG00000240677, OR9A4, TRBV4-1, TRBV5-1, TRBV7-1, TRBV7-3, ENSG00000239944, TRBV11-1, TRBV12-4, TRBV16, PRSS1, TRPV6, PIP, TAS2R39, MIR6892, EPHA1, ENSG00000176510, OR2F1,
OR2Q1P, OR6B1, OR2A15P, ENSG00000290815, ENSG00000226592, ENSG00000274127, DUTP3, LOC392145, RNU7-20P, ZNF212, ENSG00000244560, ZNF777, ENSG00000288997, ZNF862, ACTR3C, LRRC61, ENSG00000188707, RARRES2, ZNF775, ZNF775-AS1, ENSG00000284048, LINC00996, EIF2AP3, AOC1, ASIC3,
FASTK, GBX1, H2BK1, NUB1, KMT2C, FABP5P3, CCT8L1P, ENSG00000225416, AC024730.1, HTR5A-AS1, AC008060.4, EN2, EN2-DT, AC009403.3, RNF32-AS1, MNX1, ENSG00000243479, AC006372.2, LOC105375614, ENSG00000285821, MIR5707, ZNF596, ENSG00000223508, AC004908.2, FBXO25,
TDRP, DLGAP2, CLN8-AS1, MIR596, LOC105377779, KBTBD11, MIR4659B, DEFB1, FAM66B, PRAG1, ENSG00000289622, CLDN23, ENSG00000284717, MFHAS1, PPP1R3B-AS1, AC022784.2, C8orf74, RNA5SP252, LOC105379242, ENSG00000227203, AC107918.5, ENSG00000205879, MIR5692A2, FGF20, MTMR7,
PDGFRL, RNA5SP256, ENSG00000271654, LPL, ATP6V1B2, LZTS1, AC021613.1, HRURF, SLC39A14, AC087854.1, AC105046.1, EGR3, PEBP4-AS1, TNFRSF10C, CHMP7, R3HCC1, LOXL2, LOC105379327, ENSG00000289461, SLC25A37, NKX3-1, STC1, ADAM28, NEFM, AF106564.1,
ENSG00000253670, ENSG00000287185, GNRH1, PPP2R2A, SDAD1P1, ADRA1A, SCARA3, ESCO2, RNU6-1276P, ENSG00000253290, LOC105379342, ENSG00000253615, PNOC, AC021678.2, ENSG00000253567, FBXO16, RNA5SP259, ENSG00000259196, ENSG00000288735, AC084262.1, LOC105379350, LINC00589, ENSG00000254013, AC090820.2, RBPMS,
RBPMS-AS1, LOC128092250, POFUT3, TTI2, SNORD13, RNF122, DUSP26, LOC124906685, AC124067.1, ENSG00000233170, PLPBP, ADGRA2, GOT1L1, ADRB3, ENSG00000285880, STAR, AC087623.3, ADAM9, TM2D2, IDO1, AC007991.2, ZMAT4, SFRP1, GOLGA7, KRT18P37,
GINS4, RPL17P30, FNTA, ENSG00000234713, POTEA, ENSG00000254348, ENSG00000233109, ENSG00000289095, PXDNL, ST18-AS3, ENSG00000244159, MRPL15, ENSG00000226098, AC018607.1, RPS20, SNORD54, ENSG00000253603, ENSG00000254216, SDR16C5, PENK, PENK-AS1, LOC286177, ENSG00000215117, LINC01602, UBXN2B,
AC105150.1, TOX-DT, TOX, LOC124900267, RAB2A, ENSG00000251396, AC068389.1, CHD7, CLVS1, MIR4470, AC091173.1, AC120042.2, LOC105375875, ENSG00000253894, BHLHE22, PDE7A, ENSG00000272192, TRIM55, PPP1R42, SULF1, SLCO5A1, SLCO5A1-AS1, ENSG00000253173, RPS20P20, KCNB2,
ENSG00000278193, TERF1, ENSG00000254105, RN7SL760P, ENSG00000253341, ENSG00000253777, CASC9, PKIA-AS1, PKIA, IL7, ENSG00000285744, AC036214.2, RNU6-1213P, ZNF704, PAG1, ENSG00000254027, SLC10A5, ENSG00000280193, AC105031.2, LOC100420845, LOC100422614, E2F5, RBIS, NTAN1P2, RNA5SP272,
RPSAP74, RIPK2, PARAIL, ENSG00000275103, AC004083.1, C8orf88, OTUD6B, OTUD6B-AS1, LINC02906, CIBAR1, TMEM67, AC084346.1, ENSG00000275386, VIRMA, VIRMA-DT, DPY19L4, TP53INP1, PLEKHF2, GDF6, ENSG00000253105, CPQ, AP003117.2, ENSG00000253639, RPL30, ENSG00000288752,
KCNS2, RNU6-748P, ENSG00000253180, RGS22, FBXO43, SPAG1, AP003472.2, MIR7705, AC027373.1, ENSG00000202360, ENSG00000254063, NCALD, ENSG00000236939, ENSG00000288945, RIMS2, ENSG00000253477, ENSG00000254644, DPYS, ZFPM2, ENSG00000275905, TMEM74, LOC644335, AC027451.1, MTCO1P47, CSMD3,
AC055788.1, RAD21, RAD21-AS1, MIR3610, MAL2-AS1, CCN3, ENPP2, SNTB1, ENSG00000272502, AC068413.1, AC108136.1, AC100872.2, CDK5P1, LOC124902013, NTAQ1, MTSS1, ENSG00000253111, LOC105375750, ENSG00000229140, ENSG00000200304, EFR3A, MTND2P7, LOC101927798, AC105180.2, LOC105375775,
RNU6-144P, FAM135B, COL22A1, RNA5SP278, LOC124900270, MROH5, LOC124902031, LYNX1-SLURP2, ENSG00000253421, LY6S, ZC3H3, RN7SKP175, AC067930.8, NAPRT, ENSG00000279605, MIR4664, ENSG00000254973, NRBP2, EPPK1, SPATC1, CYC1, SCRT1, CATSPERQ, ENSG00000271698, AC084125.1,
KIFC2, TMEM276, LRRC24, AC084125.3, ENSG00000290885, COMMD5, AL158832.2, DOCK8-AS1, AL158832.1, GLIS3, ENSG00000228322, SLC1A1, AK3, AL353151.2, IGHEP2, INSL6, AL162384.1, TPD52L3, PTPRD, AL355672.1, ENSG00000275130, AL353595.1, TYRP1, AL360089.1, ENSG00000289969,
ENSG00000237137, CDCA4P1, SNAPC3, BNC2-AS1, AL162725.2, RN7SL720P, SH3GL2, AL391834.3, MIR4473, FOCAD, MIR491, HACD4, KHSRPP1, TUBB8P1, AL449423.1, LOC105375992, AL356133.2, H3P31, RN7SL100P, TEK, RNA5SP280, ENSG00000280683, ACO1, TOPORS, TZMP1,
ENSG00000288684, DFFBP1, ENSG00000225693, ANKRD18B, ENSG00000227383, RNU2-50P, KIF24, ENHO, ENSG00000230729, ARID3C, GALT, ENSG00000258728, ENSG00000288583, AL589645.1, DNAJB5, DNAJB5-DT, ATOSB, CIMIP2B, AL133410.2, FAM221B, ENSG00000285645, SPAAR, RECK, GLIPR2, ENSG00000288571,
LOC105376030, LINC01627, FRMPD1, TRMT10B, RNU7-124P, IGFBPL1, ENSG00000229511, ENSG00000180071, ENSG00000204860, ENSG00000234680, PGM5P2, ENSG00000290848, FKBP4P6, ENSG00000184523, AL512625.2, RNU2-5P, TRPM3, ENSG00000229814, GDA, LINC01504, ANXA1, AL137018.1, CDCA7P2, ENSG00000231137, AL353637.2,
ENSG00000233526, PSAT1, ENSG00000186940, LNCARSR, ENSG00000260564, RNU6-1035P, AL499602.1, IDNK, LOC124900638, SLC28A3, UBE2V1P10, LOC100420576, AL772337.2, ENSG00000234460, ENSG00000290883, CDK20, AL390791.1, SEMA4D, ENSG00000285907, GADD45G, LOC101927847, ENSG00000278382, ENSG00000279503, LINC02957, PAICSP2,
ENSG00000225511, BEND3P2, PRSS47P, SNORA84, MIR3651, ASPN, ANKRD19P, LOC101929748, ENSG00000288271, WNK2, PHF2, MIRLET7F1, MIRLET7A1, LINC02603, RNU6-669P, AL353768.2, MIR23B, ENSG00000158169, AL161729.2, AL161729.1, HABP4, ZNF782, PTCSC2, HEMGN, RNU6-918P,
TRIM14, TBC1D2, SEPTIN7P7, LOC102724684, RN7SL794P, ENSG00000277828, LOC124902232, ENSG00000234709, BAAT, GRIN3A, OR13C2, NIPSNAP3A, NIPSNAP3B, ENSG00000279609, TAL2, ENSG00000228143, AL359552.1, ENSG00000226825, LOC100288416, ACTL7B, FRRS1L, PTPN3, RNU6-1039P, MUSK, LPAR1,
SLC46A2, HDHD3, ZNF618, KIF12, COL27A1, LINC00474, ENSG00000233516, CDK5RAP2, PSMD5, C5, GGTA1, MIR4478, NDUFA8, MORN5, LHX6, OR1Q1, ENSG00000232387, OR5C1, ENSG00000213216, STRBP, LHX2, LOC613206, AL162724.1, PSMB7, ENSG00000231744,
ENSG00000236643, OLFML2A, RNU4-82P, TTC16, SH2D3C, ST6GALNAC6-1, AL360268.2, PTGES2-DT, DNM1, GOLGA2, CERCAM, MIGA2, CRAT, AL158151.4, PRRX2-AS1, PTGES, AL136141.1, GPR107, ENSG00000289226, RN7SL665P, EXOSC2, LOC128092248, AIF1L, NUP214, FAM78A,
ENSG00000291303, SNORD62B, POMT1, UCK1, RAPGEF1, TTF1, CFAP77, AL445645.1, MED22, SNORD36A, SNORD36B, ADAMTS13, CACFD1, SLC2A6, BRD3OS, BRD3, ENSG00000232355, MRPS2, PIERCE1, CAMSAP1, ENSG00000238058, CR392000.2, CCDC187, SEC16A, C9orf163,
LINC01451, ENSG00000274356, ENSG00000273066, ENSG00000213590, NPDC1, GRIN1, TPRN, RNF229, NELFB, ENSG00000270259, BX255925.1, ARRDC1, ENSG00000283411, CACNA1B, CACNA1B-AS2, MT-CO1, MT-TW, MT-TA, MT-TN, MT-TC, MT-TY, MT-ND5, MT-TH, MT-TS2, MT-TL2,
MT-TT, MT-TP, ENSG00000228572, AKAP17A, GYG2, LINC03070, ENSG00000285679, GPR143, AC003666.1, ENSG00000291314, GOT2P7, MSL3, ENSG00000282840, FRMPD4, PRPS2, ENSG00000288817, FANCB, RBBP7, RAI2, SCML2, MAP3K15, CNKSR2, LOC124905258, PHEX, PCYT1B,
LOC101928627, ENSG00000249467, RPGR, MIR1587, MPC1L, AC092473.2, MKRN4P, ENSG00000189145, GPR34, GPR82, NDP-AS1, FUNDC1, SLC9A7, JADE3, NDUFB11, RBM10, ELK1, SSX13P, ENSG00000233139, EBP, ENSG00000286268, AC115618.2, ENSG00000279528, AC231533.1, ENSG00000279155,
ENSG00000288908, CCDC120, ENSG00000288053, MAGIX, CCDC22, ENSG00000230216, PPP1R3F, ENSG00000286181, ENSG00000290184, CLCN5, AL158055.1, AC233976.1, GSPT2, ENSG00000276897, GPR173, TSPYL2, KANTR, AL591212.1, IQSEC2, ENSG00000235416, MIRLET7F2, MIR98, FAM120C, WNK3, FGD1,
GNL3L, TRO, ENSG00000278283, PAGE2B, MAGEH1, MIR4536-2, MIR4536-1, FAAH2, ZXDA, AR, YIPF6, ENSG00000289038, EFNB1, PJA1, ENSG00000235382, GDPD2, LOC105373244, ITGB1BP2, TAF1, INGX, RPS4X, RNU2-68P, ENSG00000277577, ENSG00000291306, JPX,
ENSG00000274430, ENSG00000276784, ENSG00000273974, ENSG00000275254, ENSG00000275625, SLC16A2, ATRX, COX7B, CYSLTR1, MIR4328, ITM2A, DACH2, Z83818.2, DIAPH2, ZMAT1, ENSG00000223546, BEX4, LL0XNC01-250H12.3, TCEAL3, TMEM31, IL1RAPL2, NRK, TBC1D8B, MORC4, RBM41,
DNAAF6, NUP62CL, FRMPD3, NCBP2L, MID2, ALG13, PLS3-AS1, ENSG00000270619, LONRF3, SEPTIN6, ENSG00000279601, SOWAHD, UPF3B, LAMP2, MIR3672, APLN, LOC105373334, XPNPEP2, UTP14A, RAB33A, STK26, FRMD7, MBNL3, HS6ST2, GPC3-AS1,
ENSG00000232068, PHF6, HPRT1, MIR542, SMIM10L2A, INTS6L, INTS6L-AS1, LOC124905271, ADGRG4, ENSG00000230079, LINC00892, RBMX, ENSG00000291054, GPR101, HAPSTR2, MAGEC1, HNRNPCP10, AFF2, IDS, TMEM185A, GPR50, GPR50-AS1, BX546450.1, GABRE, ZFP92,
ATP2B3, PLXNB3, L1CAM, NAA10, HCFC1, TKTL1, AC245140.3, GDI1, FAM50A, PLXNA3, G6PD, DKC1, MPP1, EEF1A1P31, DPH3P2, IL9R, ENSG00000270726, PRKY, ENSG00000289826, DUX4L19, GYG2P1, ENSG00000226863, UTY, TTTY14, EIF1AY,
TTTY10, TBL1YP1, RNU6-1314P, ENSG00000235857
